Disease: neurodevelopmental disorder with spasticity, thin corpus callosum, and decreased brain white matter
Species: Caenorhabditis elegans
Database: Alliance of Genome Resources disease annotations
Description: An autosomal recessive intellectual developmental disorder characterized by mild to moderate global developmental delay, mildly to moderately impaired intellectual development, and progressive spasticity of the lower limbs with hyperreflexia that has material basis in homozygous or compound heterozygous mutations in the RPS6KC1 gene on chromosome 1q32.
Identifier: DOID:0070697
Synonyms: NEDSCW
Parent terms: is a autosomal recessive intellectual developmental disorder
Evidence codes: IEA electronic annotation

Associated genes (1):
- rskd-1 (PX domain-containing protein): implicated via orthology, IEA based on RPS6KC1 (Hsa)
